Organism: Homo sapiens
Source: miEAA, miRPathDB GO Biological process mature

microRNAs (1):
hsa-miR-30a-5p

microRNA set: gamma-tubulin complex localization
